Organism: Homo sapiens
Source: Enrichr library Jensen COMPARTMENTS
Set type: proteins located in a subcellular compartment
Resource: http://compartments.jensenlab.org/

Genes (106):
- ACTB (actin beta)
- ACTN2 (actinin alpha 2)
- ACTN4 (actinin alpha 4)
- ACTR2 (actin related protein 2)
- ANLN (anillin, actin binding protein)
- ARV1 (ARV1 fatty acid homeostasis modulator)
- ASPH (aspartate beta-hydroxylase)
- BSN (bassoon presynaptic cytomatrix protein)
- CAP1 (cyclase associated actin cytoskeleton regulatory protein 1)
- CAP2 (cyclase associated actin cytoskeleton regulatory protein 2)
- CAPN2 (calpain 2)
- CAPZA2 (capping actin protein of muscle Z-line subunit alpha 2)
- CAPZA3 (capping actin protein of muscle Z-line subunit alpha 3)
- CLASP1 (cytoplasmic linker associated protein 1)
- CLASP2 (cytoplasmic linker associated protein 2)
- CORO1A (coronin 1A)
- CTTN (cortactin)
- DLC1 (DLC1 Rho GTPase activating protein)
- DLG4 (discs large MAGUK scaffold protein 4)
- DMTN (dematin actin binding protein)
- DSTN (destrin, actin depolymerizing factor)
- EEF1A1 (eukaryotic translation elongation factor 1 alpha 1)
- EPB41 (erythrocyte membrane protein band 4.1)
- EPB41L2 (erythrocyte membrane protein band 4.1 like 2)
- EPB42 (erythrocyte membrane protein band 4.2)
- EXOC1 (exocyst complex component 1)
- EXOC2 (exocyst complex component 2)
- EXOC3 (exocyst complex component 3)
- EXOC3L1 (exocyst complex component 3 like 1)
- EXOC3L2 (exocyst complex component 3 like 2)
- EXOC3L4 (exocyst complex component 3 like 4)
- EXOC4 (exocyst complex component 4)
- EXOC5 (exocyst complex component 5)
- EXOC6 (exocyst complex component 6)
- EXOC6B (exocyst complex component 6B)
- EXOC7 (exocyst complex component 7)
- EXOC8 (exocyst complex component 8)
- EZR (ezrin)
- FABP1 (fatty acid binding protein 1)
- FLNA (filamin A)
- GM2A (ganglioside GM2 activator)
- GSN (gelsolin)
- GYPC (glycophorin C (Gerbich blood group))
- GYS2 (glycogen synthase 2)
- HAMP (hepcidin antimicrobial peptide)
- HFE (homeostatic iron regulator)
- KNCN (kinocilin)
- KRT19 (keratin 19)
- LANCL2 (LanC like glutathione S-transferase 2)
- LASP1 (LIM and SH3 protein 1)
- LLGL1 (LLGL scribble cell polarity complex component 1)
- LLGL2 (LLGL scribble cell polarity complex component 2)
- MAEA (macrophage erythroblast attacher, E3 ubiquitin ligase)
- MAPRE1 (microtubule associated protein RP/EB family member 1)
- MED28 (mediator complex subunit 28)
- MLPH (melanophilin)
- MOBP (myelin associated oligodendrocyte basic protein)
- MPP1 (MAGUK p55 scaffold protein 1)
- MTSS2 (MTSS I-BAR domain containing 2)
- MYADM (myeloid associated differentiation marker)
- MYH9 (myosin heavy chain 9)
- MYO1A (myosin IA)
- MYO5B (myosin VB)
- MYRIP (myosin VIIA and Rab interacting protein)
- MYZAP (myocardial zonula adherens protein)
- NF2 (NF2, moesin-ezrin-radixin like (MERLIN) tumor suppressor)
- NLRP5 (NLR family pyrin domain containing 5)
- NOS2 (nitric oxide synthase 2)
- NSMF (NMDA receptor synaptonuclear signaling and neuronal migration factor)
- OSBPL8 (oxysterol binding protein like 8)
- PCLO (piccolo presynaptic cytomatrix protein)
- PDLIM2 (PDZ and LIM domain 2)
- PHLDB1 (pleckstrin homology like domain family B member 1)
- PHLDB2 (pleckstrin homology like domain family B member 2)
- PKD2 (polycystin 2, transient receptor potential cation channel)
- PLEKHH2 (pleckstrin homology, MyTH4 and FERM domain containing H2)
- PLS1 (plastin 1)
- PRKCZ (protein kinase C zeta)
- RDX (radixin)
- SELE (selectin E)
- SEPTIN12 (septin 12)
- SEPTIN2 (septin 2)
- SEPTIN6 (septin 6)
- SEPTIN7 (septin 7)
- SEPTIN9 (septin 9)
- SHROOM4 (shroom family member 4)
- SLC2A1 (solute carrier family 2 member 1)
- SLC4A1 (solute carrier family 4 member 1 (Diego blood group))
- SPTA1 (spectrin alpha, erythrocytic 1)
- SPTAN1 (spectrin alpha, non-erythrocytic 1)
- SPTB (spectrin beta, erythrocytic)
- SPTBN1 (spectrin beta, non-erythrocytic 1)
- SPTBN2 (spectrin beta, non-erythrocytic 2)
- SPTBN4 (spectrin beta, non-erythrocytic 4)
- SPTBN5 (spectrin beta, non-erythrocytic 5)
- STIM1 (stromal interaction molecule 1)
- STIMATE (STIM activating enhancer)
- STXBP6 (syntaxin binding protein 6)
- TCHP (trichoplein keratin filament binding)
- TMOD1 (tropomodulin 1)
- TNFAIP2 (TNF alpha induced protein 2)
- TPM4 (tropomyosin 4)
- TRPV4 (transient receptor potential cation channel subfamily V member 4)
- UTRN (utrophin)
- VCL (vinculin)
- WASL (WASP like actin nucleation promoting factor)

Set: Cell cortex part
